# gga-miR-212-5p

Organism: Gallus gallus
Source: miRDB v6.0
Method: targets predicted by MirTarget, scored from 50 to 100; a score above 80 is most likely real

Predicted targets, score 80 to 90 (32):
- AREL1 (apoptosis resistant E3 ubiquitin protein ligase 1)
- ATP6V0E1 (ATPase H+ transporting V0 subunit e1)
- BRPF3 (bromodomain and PHD finger containing 3)
- C9ORF152 (chromosome 2 open reading frame, human C9orf152)
- CCNYL1 (cyclin Y like 1)
- CDCA9 (cell division cycle associated 9)
- COBL (cordon-bleu WH2 repeat protein)
- CYP20A1 (cytochrome P450 family 20 subfamily A member 1)
- DFFB (DNA fragmentation factor subunit beta)
- ENTPD1 (ectonucleoside triphosphate diphosphohydrolase 1)
- HSPH1 (heat shock protein family H (Hsp110) member 1)
- IGDCC3 (immunoglobulin superfamily DCC subclass member 3)
- KCNJ6 (potassium inwardly rectifying channel subfamily J member 6)
- KPNA3 (karyopherin subunit alpha 3)
- LOC100858919 (receptor-type tyrosine-protein phosphatase S-like)
- LOC101748867 (zonadhesin-like)
- MSMB (microseminoprotein beta)
- NEMP2 (nuclear envelope integral membrane protein 2)
- NRP1 (neuropilin 1)
- PAX5 (paired box 5)
- PLA2G4B (phospholipase A2 group IVB)
- PLXNA2 (plexin A2)
- PPP4R3B (protein phosphatase 4 regulatory subunit 3B)
- PRRX2 (paired related homeobox 2)
- RNF2 (ring finger protein 2)
- SEPTIN11 (septin 11)
- SLC35B1 (solute carrier family 35 member B1)
- SLC35B4 (solute carrier family 35 member B4)
- STK26 (serine/threonine protein kinase 26)
- STUM (stum, mechanosensory transduction mediator)
- TMED2 (transmembrane p24 trafficking protein 2)
- XKR4 (XK related 4)

Predicted targets, score 90 to 100 (12):
PRKAA2 LARP4 DDX3X SEPTIN2 FBXO41 KLF4 SPON1 DPY19L3 MPC1L CDC2L1 ISCA1 MRPS7

Transcript models since retired from RefSeq, score 80 or more (15):
- XM_004936519
- XM_004944592
- XM_015275682
- XM_015276772
- XM_015281248
- XM_015281249
- XM_015282315
- XM_015282317
- XM_015282318
- XM_015282319
- XM_015289435
- XM_015295405
- XM_015295406
- XM_015295407
- XM_421472
